Disease: ischemic cardiomyopathy
Species: Rattus norvegicus
Database: Rat Genome Database disease ontology annotations
Description: This disease is a cardiomyopathy in which a weakness in the muscle of the heart due to inadequate oxygen delivery to the myocardium with coronary artery disease being the most common cause.
Identifier: DOID:9003511
Parent terms: is a extrinsic cardiomyopathy
Evidence codes: ISO sequence orthology

Genes annotated directly (1):
- Ccn1 (cellular communication network factor 1): ISO PMID:15117851
